GO Cellular Component Annotations 2023
Organism: Homo sapiens
Source: Harmonizome
curated annotations of genes with cellular components

## synaptobrevin 2-SNAP-25-syntaxin-1a complex
A SNARE complex that contains synaptobrevin 2 (VAMP2), SNAP-25, and syntaxin 1a (or orthologs thereof). (Gene Ontology, GO_0070044)
Genes: NAPA, SEPTIN9, VAMP2

## egg coat
A specialized extracellular matrix that surrounds the ovum of animals. The egg coat provides structural support and can play an essential role in oogenesis, fertilization and early development. (Gene Ontology, GO_0035805)
Genes: ZP1, ZP2, ZP3, ZP4

## secretory dimeric IgA immunoglobulin complex
A dimeric form of secretory IgA immunoglobulin complex. (Gene Ontology, GO_0071752)
Genes: IGHA1, IGHA2, JCHAIN

## chromaffin granule membrane
The lipid bilayer surrounding a chromaffin granule, a specialized secretory vesicle found in the cells of adrenal glands and various other organs, which is concerned with the synthesis, storage, metabolism, and secretion of epinephrine and norepinephrine. (Gene Ontology, GO_0042584)
Genes: ANXA7, CYB561, SRI

## CGRP receptor complex
Genes: CALCRL, RAMP1

## extrinsic component of Golgi membrane
The component of a Golgi membrane consisting of gene products and protein complexes that are loosely bound to one of its surfaces, but not integrated into the hydrophobic region. (Gene Ontology, GO_0090498)
Genes: GBA2, GOLGA3, HID1

## kinesin II complex
A complex consisting of two distinct motor subunits that form a heterodimer complexed with a third non-motor accessory subunit, the kinesin associated protein or KAP; the KIF3 heterodimer interacts via its C-terminal portion with KAP, which is thought to regulate the binding of the motor to cargo membranes. (Gene Ontology, GO_0016939)
Genes: KIF3A, KIF3B, KIFAP3

## inner acrosomal membrane
The acrosomal membrane region that underlies the acrosomal vesicle and is located toward the sperm nucleus. This region is responsible for molecular interactions allowing the sperm to penetrate the zona pellucida and fuses with the egg plasma membrane. (Gene Ontology, GO_0002079)
Genes: EQTN, TMEM190

## vesicle lumen
The volume enclosed by the membrane or protein that forms a vesicle. (Gene Ontology, GO_0031983)
Genes: EGFR, SERPINI1

## neurofibrillary tangle
Intracellular knot or clump of neurofibrils seen in the cerebral cortex in Alzheimer's disease. (BRENDA Tissue and Enzyme Source Ontology, BTO_0000936)
Genes: CLU, MAPT, NEFH, NEFM, PICALM

## muscle cell projection
A prolongation or process extending from a muscle cell. A muscle cell is a mature contractile cell, commonly known as a myocyte. This cell has as part of its cytoplasm myofibrils organized in various patterns. (Gene Ontology, GO_0036194)
Genes: PLEKHO1

## nuclear stress granule
A dense aggregation in the nucleus composed of proteins and RNAs that appear when the cell is under stress. (Gene Ontology, GO_0097165)
Genes: DHX9, HSF1, RBFOX1, SUMO1, SYMPK, TIA1

## CENP-A containing chromatin
Genes: CENPA, H2AC8, H2BC11, H4C9

## Hrd1p ubiquitin ligase ERAD-L complex
Genes: DERL1, DERL2, DERL3, RHBDD2, SEL1L, SYVN1

## HCN channel complex
Genes: HCN1, HCN2, HCN3, HCN4

## Cul4B-RING E3 ubiquitin ligase complex
A ubiquitin ligase complex in which a cullin from the Cul4B subfamily and a RING domain protein form the catalytic core; substrate specificity is conferred by unknown subunits. (Gene Ontology, GO_0031465)
Genes: CUL4B, DDB1, DDB2, RBX1, TNFSF13B

## extrinsic component of postsynaptic membrane
Genes: HIP1

## mast cell granule
Coarse, bluish-black staining cytoplasmic granules, bounded by a plasma membrane and found in mast cells and basophils. Contents include histamine, heparin, chondroitin sulfates, chymase and tryptase. (Gene Ontology, GO_0042629)
Genes: CXCR2, SRGN

## synapse-associated extracellular matrix
Genes: TNC

## alveolar lamellar body membrane
The lipid bilayer surrounding an alveolar lamellar body, a specialized secretory organelle found in type II pneumocytes and involved in the synthesis, secretion, and reutilization of pulmonary surfactant. (Gene Ontology, GO_0097233)
Genes: ABCA3, LAMP3

## multivesicular body, internal vesicle
A membrane-bounded vesicle wholly contained within a multivesicular body. (Gene Ontology, GO_0097487)
Genes: APOE, CD63, EGFR, LAPTM4B, LRRK2, PMEL

## matrix side of mitochondrial inner membrane
Genes: COA8, BDH1, DNAJC19, PAM16

## UBC13-UEV1A complex
A heterodimeric ubiquitin conjugating enzyme complex that catalyzes assembly of K63-linked polyubiquitin chains and is involved in NF-kappaB activation. In humans at least, the complex comprises the ubiquitin-conjugating enzyme UBC13 and ubiquitin-conjugating enzyme variant 1A (UEV1A). (Gene Ontology, GO_0035370)
Genes: UBE2N, UBE2V1

## distal dendrite
Genes: MAP2, SLC1A1

## basal ectoplasmic specialization
Genes: KIAA1210

## beta-catenin-TCF7L2 complex
A protein complex that contains beta-catenin and TCF7L2 (TCF4), binds to the TCF DNA motif within a promoter element, and is involved in the regulation of WNT target gene transcription. (Gene Ontology, GO_0070369)
Genes: CTNNB1, TCF4, TCF7L2

## epidermal lamellar body membrane
Genes: ABCA12

## endolysosome lumen
The volume enclosed by the membrane of an endolysosome. An endolysosome is a transient hybrid organelle formed by fusion of a late endosome with a lysosome. (Gene Ontology, GO_0036021)
Genes: CTSB, CTSK, CTSL, CTSS, LGMN

## MHC class I protein complex
A transmembrane protein complex composed of a MHC class I alpha chain and an invariant beta2-microglobin chain, and with or without a bound peptide antigen. Class I here refers to classical class I molecules. (Gene Ontology, GO_0042612)
Genes: B2M, HFE, HLA-A, HLA-B, HLA-C, HLA-E

## Schaffer collateral - CA1 synapse
Genes: ABR, BCR, IQSEC2, RAP2A

